MP:0002151 abnormal neural tube morphology
Mus musculus, Enrichr library MGI Mammalian Phenotype 2017

Set type: genes associated with a phenotype

Genes (159):
Pdgfra Mbd4 Sestd1 Jag1 Fgf3 Nckap1 Ski Enpp2 Brd2 Grip1 Asf1a Nr6a1 Cecr2 Cenpa Fkbp8 Gata4 Mafb Ift122 Hoxb13 Fgfr1 Apc Ift57 Sufu Ttbk2 Mycn
Inpp5e Tulp3 Gata3 Aldh1a2 Hes1 Rad17 Flrt3 Rtel1 Slc25a3 Lbx1 Six3 Dhx30 Gli2 Gli3 Hira Cux2 Bmpr1a Disp1 Ift172 Cfl1 Lmo2 Epha2 Dctn1 Ptpn9 THUMPD3-AS1
Plxnb2 Ankrd17 Dchs1 Itgb1 Rpgrip1l Rnf111 Mesp1 Stil Nup133 Fn1 Marcksl1 Arnt Jun Chmp5 Cited2 Pax3 Med24 Mgat1 Pofut1 Tgfbr1 Nampt Commd9 Ift88 Tmem107 Dync2li1
Qki Ptpn11 Nog Ncstn Ift54 Tmem67 Dzip1 T Zic2 Amt Zdhhc15 Sec24b Cyp26a1 Raf1 Mib1 Foxp4 Csk Plpp3 Ttc21b Afdn Col2a1 Dlc1 Prpf18 Egr2 Foxa2
Txnrd1 Rad51d Pak4 Plod3 Dnmt1 Stip1 Fat4 Kat2a Grhl3 Hipk1 Rttn Gldc Epb41l5 Shh Mthfd1l Rpl38 Hand1 Rab23 Adgra2 Bbs4 Vangl2 Krit1 Bmp2 Vit Lmx1a
Ift46 Deaf1 Lmo4 Zic3 Dph1 Rad54l2 Fstl1 Ptf1a Wnt3a Hhip Adam10 Kif7 Ift140 Map3k4 Plk4 Apaf1 Mks1 HLA-DOA Pgap1 Smad1 Pibf1 Lhx1 Spint2 Jarid2 Crebbp
Dll1 Phactr4 Ccp110 Cr1l Zfp568 Gpr161 Hus1 Hipk2 Tbx6
